Organism: Mus musculus
Source: Mouse Genome Informatics, Mammalian Phenotype annotations of single-gene genotypes

Genes whose perturbation gives this phenotype (9):
- Batf3 (basic leucine zipper transcription factor, ATF-like 3): Batf3<tm1Kmm>/Batf3<tm1Kmm> PMID:19008445
- Flt3l (FMS-like tyrosine kinase 3 ligand): Flt3l<tm1Imx>/Flt3l<tm1Imx> PMID:10828034
- Gpr183 (G protein-coupled receptor 183): Gpr183<tm1Lex>/Gpr183<tm1Lex> PMID:24386204
- Il2rg (interleukin 2 receptor, gamma chain): Il2rg<tm1Wjl>/Il2rg<tm1Wjl> PMID:16020505
- Jak3 (Janus kinase 3): Jak3<tm1Ljb>/Jak3<tm1Ljb> PMID:16020505
- Nfkb1 (nuclear factor of kappa light polypeptide gene enhancer in B cells 1, p105): Nfkb1<tm1Bal>/Nfkb1<tm1Bal> PMID:12055593
- Nfkb2 (nuclear factor of kappa light polypeptide gene enhancer in B cells 2, p49/p100): Nfkb2<tm1Rsch>/Nfkb2<tm1Rsch> PMID:12055593
- Sppl2a (signal peptide peptidase like 2A): Sppl2a<tm1Dgen>/Sppl2a<tm1Dgen> PMID:23267013; Sppl2a<chompB>/Sppl2a<chompB> PMID:23267013
- Stk4 (serine/threonine kinase 4): Stk4<tm1.1Kina>/Stk4<tm1.1Kina> PMID:19339990

Further genes annotated to more specific terms (10):
Tnfsf11 Tgfb1 Csf1 Csf1r Il34 Hbs1l Runx3 Cd207 Itgb6 Mgl2

Phenotype: decreased myeloid dendritic cell number
reduction in the number of phagocytic cells of the myeloid lineage that capture antigens in the periphery and then migrate to the lymphoid organs and secrete cytokines to initiate immune responses
Identifier: MP:0008122
Synonyms: reduced myeloid dendritic cell number
Parent terms: is a abnormal myeloid dendritic cell number; is a decreased dendritic cell number
Child terms with annotated genes: decreased Langerhans cell number (10)
